Transcription factor: PRDM1 (PR/SET domain 1)
Species: Homo sapiens
Database: ChEA3 tissue library, brain
Content: genes co-expressed with the factor in samples of this tissue

Co-expressed genes (300):
AXL, RP11-702F3.2, RPL5P19, TM4SF18, RP11-420K14.9, TNFAIP6, MUSK, ENAH, RPS2P41, CD44, CAPZA1, CTD-2207L17.1, LPP, RPS26P30, AC092933.3, CYP24A1, DUSP6, RP1-27C22.1, PABPC1P13, RP11-107E21.1, MALT1, PDCL3P5, PALLD, RP11-68D16.2, RP3-405J10.5,
RSU1P1, ZSCAN5DP, NHSL1, AADACL2, RP3-405J10.2, TMTC3, NGLY1, RP11-467L19.8, RPL19P14, WTAP, SORBS2, RASSF3, RP4-792G4.3, BTF3L4P4, MYO1H, CA12, CTAGE1, C1orf56, SLC30A7, SLC35F2, RP13-347D8.7, RP1-172N19.4, RP5-1132H15.2, DAB2, VMP1,
SRSF6, ARHGAP18, CAMK2D, MAPK1IP1L, CDH6, ADAM19, NEK3, RP11-336N8.4, IQGAP1, CRH, TMEM263, SRPX2, CCL2, CTTN, RHOJ, GLIPR1, ARF6, RDX, VPS50, CALD1, LPCAT2, OCIAD2, COLEC10, TMEM43, RNF217,
RP11-316M21.9, ZNF337, NKX2-1, CNOT9, DDAH1, ANXA1, ETF1P1, TRIM32, CHP1, EPS8, DNAJC3, EVA1A, DCBLD2, SMURF2, WWTR1, RIN2, RPS2P45, ZC3HAV1, TAS2R50, SEC22B, CDK6, ARID5B, LAMC3, ATP6V1G1P7, ACTA2,
IMMP2L, ZNF725P, AGGF1P5, CDC42EP3, GLIS3, THAP1, NECTIN3, EID3, FRG2LP, DCDC2, ZNF264, DRAM1, S100A11, B4GALT1, SFTA3, TANK, CACUL1, IQCF3, ATRX, RS1, RO60, PTPN14, AC093616.4, PMCH, KIR3DX1,
MDM4, PDCD10, REEP3, PTEN, PPAT, MAGOH3P, MYL12A, SAR1A, ANXA2, RREB1, SPRY2, SNRPEP10, TOR1AIP2, RP11-478C6.5, NEDD9, TSC22D2, OR5S1P, SNRPGP10, XKR3, REV3L, NF2, KRTAP13-2, DOCK5, CALM2, ETV5,
PDCL3P6, SEPTIN7P7, RP11-432M8.12, OR51A3P, BCAT1, XX-CR54.1, CPNE8, GFM2, LDHAL6CP, SNX14, MARCHF6, LCLAT1, CSNK1A1, SFT2D2, SMC6, OR6M1, ZNF561, CRACR2A, HTN1, GLIPR1L1, RP4-713B5.2, CTD-3187F8.12, CNPY4, SAT1, FAM197Y6,
MCTP2, ATL3, ZNF644, RP11-686D22.6, RBM7, SUGT1, HNRNPA3P11, FNDC3B, DKK2, BLZF2P, CCDC68, EDN1, AL672296.1, PHACTR2, SSR1, C2orf66, NBEAL1, PRH1, SHLD2, RPL21P71, SPRY1, RP11-228M15.1, APOOL, OPHN1, SFMBT2,
GLT8D1, JKAMP, ELOA2, AC019129.1, MAF, NOG, RPL7P21, STT3A, IL2RA, ZNF404, NKAIN1P1, LRRC1, CUL4A, ETV4, MAP1B, PPP1R12A, PAQR5, REXO1L6P, OVCH2, TAF13, RP11-339F13.2, RP11-79D8.2, GPR78, TSPYL5, LTBP1,
TECRL, CTD-2037K23.1, GSTP1P1, PAPOLA, ABCC9, APOL5, STYX, C2CD4B, SEC24D, ANO1, ATP6V1E1P1, RP11-637O19.3, HTR3B, MIDEAS, TAF1B, PAFAH1B2, CDK1, BROX, POTEC, GNA14, CTBP2P8, LIMA1, AMIGO2, SLC38A2, RGS2,
RP11-139K1.2, NUP43, RP11-56P9.4, ZNF621, SLC39A9, NDUFV2P1, XRRA1, PON2, CALU, ZNF518B, CELA1, C6orf62, BTF3L4P2, IFNA1, CDC42SE2, IAH1, INSL4, NUP155, OTC, KDR, ADAM9, KRT8P47, GPR83, CHCHD2P11, DNAI3,
CEACAM16, OCLN, RLIMP1, ARPC5, LARP4, PDLIM5, ST20-MTHFS, SLC35F6, AC005077.5, SLFN12, FAM197Y8, HIGD1A, SAPCD2P4, PRORY, RP11-507K12.1, VN1R82P, RP4-675G8.3, AC010412.1, AC022405.1, TMEM39A, RPSAP23, ATP11C, OSTC, PSG2, CTD-2128F4.1
